Organism: Rattus norvegicus
Source: miEAA, GO Annotations indirect mature

microRNAs (6):
- rno-miR-24-3p
- rno-miR-298-5p
- rno-miR-29a-3p
- rno-miR-29b-3p
- rno-miR-29c-3p
- rno-miR-497-5p

microRNA set: regulation of synaptic vesicle priming (GO:0010807)
